Organism: Mus musculus
Source: miEAA, GO Annotations indirect mature

microRNAs (3):
mmu-miR-26a-5p mmu-miR-34b-5p mmu-miR-7b-5p

microRNA set: signal recognition particle receptor complex (GO:0005785)
